# regulation of cell adhesion molecule production (GO:0060353)

Organism: Homo sapiens
Source: miEAA, GO Annotations indirect mature

microRNAs (1):
- hsa-miR-1180-3p
